Organism: Homo sapiens
Source: Harmonizome

TUSC2 (interleukin-15 production; The appearance of interleukin-15 due to biosynthesis or secretion following a cellular stimulus, resulting in an increase in its intracellular or extracellular levels. (Gene Ontology, GO_0032618))
DALRD3, RARS1, RARS2 (arginyl-trna aminoacylation; The process of coupling arginine to arginyl-tRNA, catalyzed by arginyl-tRNA synthetase. In tRNA aminoacylation, the amino acid is first activated by linkage to AMP and then transferred to either the 2'- or the 3'-hydroxyl group of the 3'-adenosine residue of the tRNA. (Gene Ontology, GO_0006420))
NTMT1 (n-terminal peptidyl-proline methylation; The methylation of the N-terminal proline of proteins. (Gene Ontology, GO_0035568))
ACADL, BHMT, DMGDH (amino-acid betaine catabolic process; The chemical reactions and pathways resulting in the breakdown of any betaine, the N-trimethyl derivative of an amino acid. (Gene Ontology, GO_0006579))
KIF13A, PICALM, RAB1A, TBC1D20, TMED10, TMED2 (cargo loading into vesicle; The formation of a protein complex between the coat proteins and proteins that are going to be transported by a vesicle. (Gene Ontology, GO_0035459))
BGLAP, CYP11A1, EGFR, UGT3A2 (response to hydroxyisoflavone; Any process that results in a change in state or activity of a cell or an organism (in terms of movement, secretion, enzyme production, gene expression, etc.) as a result of a hydroxyisoflavone stimulus. (Gene Ontology, GO_0033594))
JAML (monocyte extravasation; The migration of a monocyte from the blood vessels into the surrounding tissue. (Gene Ontology, GO_0035696))
HDAC6, PRKN, TRIM37, UBD, VCP (inclusion body assembly; The aggregation, arrangement and bonding together of a set of components to form an inclusion body. (Gene Ontology, GO_0070841))
TGFB1 (regulation of nad+ adp-ribosyltransferase activity; Any process that modulates the frequency, rate or extent of NAD+ ADP-ribosyltransferase activity. (Gene Ontology, GO_1901664))
BIRC2 (positive regulation of protein k63-linked ubiquitination; Any process that activates or increases the frequency, rate or extent of protein K63-linked ubiquitination. (Gene Ontology, GO_1902523))
AGT, EDNRA, SP2, WNT7B (fibroblast proliferation; The multiplication or reproduction of fibroblast cells, resulting in the expansion of the fibroblast population. (Gene Ontology, GO_0048144))
PDCD6IP, SDC1, SDC4, SDCBP, STAM, TSG101 (regulation of extracellular vesicular exosome assembly; Any process that modulates the frequency, rate or extent of extracellular vesicular exosome assembly. (Gene Ontology, GO_1903551))
BMP4, ERBB2, FOXP3, IHH, RIPK2, SHH (regulation of immature t cell proliferation; Any process that modulates the frequency, rate or extent of immature T cell proliferation. (Gene Ontology, GO_0033083))
IL17A, IL17RA, MYOCD, RGCC (fibroblast activation; A change in the morphology or behavior of a fibroblast resulting from exposure to an activating factor such as a cellular or soluble ligand. (Gene Ontology, GO_0072537))
DIS3, EXOSC10, EXOSC2, EXOSC3 (cut catabolic process; The chemical reactions and pathways resulting in the breakdown of cryptic unstable transcripts (CUTs). (Gene Ontology, GO_0071034))
ITGAV (modulation by symbiont of host phagocytosis; Any process in which an organism modulates the frequency, rate or extent of phagocytosis, the engulfing by phagocytes of external particulate material, in the host organism. The host is defined as the larger of the organisms involved in a symbiotic interaction. (Gene Ontology, GO_0052190))
NUDT18 (purine deoxyribonucleoside diphosphate catabolic process; The chemical reactions and pathways resulting in the breakdown of purine deoxyribonucleoside diphosphate, a compound consisting of a purine base linked to a deoxyribose sugar esterified with diphosphate on the sugar. (Gene Ontology, GO_0009184))
GHSR, OXT (regulation of hindgut contraction; Any process that modulates the frequency, rate or extent of muscle contraction of the hindgut, the posterior part of the alimentary canal, including the rectum, and the large intestine. (Gene Ontology, GO_0043134))
ERN1, MAP2K2, PINK1, PRKCA, PRKG2, RIPK1 (peptidyl-serine autophosphorylation; The phosphorylation by a protein of one or more of its own serine amino acid residues, or a serine residue on an identical protein. (Gene Ontology, GO_0036289))
PAOX, SAT1, SAT2 (putrescine catabolic process; The chemical reactions and pathways resulting in the breakdown of putrescine, 1,4-diaminobutane; putrescine is the metabolic precursor of spermidine and spermine. (Gene Ontology, GO_0009447))
CD34, HPSE, MCAM (vascular wound healing; Blood vessel formation when new vessels emerge from the proliferation of pre-existing blood vessels and contribute to the series of events that restore integrity to damaged vasculature. (Gene Ontology, GO_0061042))
GCC2, TBC1D14 (recycling endosome to golgi transport; The directed movement of substances from recycling endosomes to the Golgi. (Gene Ontology, GO_0071955))
MLYCD, NUDT7 (coenzyme a catabolic process; The chemical reactions and pathways resulting in the breakdown of coenzyme A, 3'-phosphoadenosine-(5')diphospho(4')pantatheine, an acyl carrier in many acylation and acyl-transfer reactions in which the intermediate is a thiol ester. (Gene Ontology, GO_0015938))
FOXF1 (lateral mesodermal cell differentiation; The process in which a relatively unspecialized cell acquires the specialized features of a lateral mesoderm cell. (Gene Ontology, GO_0048371))
ALG1, NANS (lipopolysaccharide biosynthetic process; The chemical reactions and pathways resulting in the formation of lipopolysaccharides, any of a group of related, structurally complex components of the outer membrane of Gram-negative bacteria. (Gene Ontology, GO_0009103))
IL6ST, LIFR, OSM, OSMR (oncostatin-m-mediated signaling pathway; A series of molecular signals initiated by the binding of oncostatin-M (OSM) to a receptor on the surface of a cell, and ending with regulation of a downstream cellular process, e.g. transcription. OSM can signal via at least two different receptors (a specific receptor and a LIF receptor) to activate different downstream signal transduction pathways. (Gene Ontology, GO_0038165))
CITED1, JAK3, STAT5B (response to interleukin-2; Any process that results in a change in state or activity of a cell or an organism (in terms of movement, secretion, enzyme production, gene expression, etc.) as a result of an interleukin-2 stimulus. (Gene Ontology, GO_0070669))
NR1H4 (regulation of ammonia assimilation cycle; Any process that modulates the frequency, rate or extent of ammonia assimilation cycle. (Gene Ontology, GO_2001248))
ADK, AK5, GUK1 (purine deoxyribonucleotide biosynthetic process; The chemical reactions and pathways resulting in the formation of purine deoxyribonucleotide, a compound consisting of deoxyribonucleoside (a purine base linked to a deoxyribose sugar) esterified with a phosphate group at either the 3' or 5'-hydroxyl group of the sugar. (Gene Ontology, GO_0009153))
ACHE (negative regulation of synaptic transmission, cholinergic; Any process that stops, prevents, or reduces the frequency, rate or extent of cholinergic synaptic transmission, the process of communication from a neuron to another neuron across a synapse using the neurotransmitter acetylcholine. (Gene Ontology, GO_0032223))

Collection: GO Biological Process Annotations 2015
